# NUP43

Organism: Homo sapiens
Source: miEAA, NPInter mature

microRNAs (27):
hsa-miR-543 hsa-miR-31-3p hsa-miR-616-3p hsa-miR-363-3p hsa-miR-4259 hsa-miR-1468-5p hsa-miR-182-3p hsa-miR-466 hsa-miR-373-3p hsa-miR-766-3p hsa-miR-130a-3p hsa-miR-376a-5p hsa-miR-3166 hsa-miR-32-3p hsa-miR-367-3p hsa-miR-891b hsa-miR-127-3p hsa-miR-433-3p hsa-miR-192-3p hsa-miR-603 hsa-miR-92a-1-5p hsa-miR-92b-3p hsa-miR-23b-3p hsa-miR-25-3p hsa-miR-23a-3p
hsa-miR-212-3p hsa-miR-145-3p
